Organism: Mus musculus
Source: Mouse Genome Informatics, Mammalian Phenotype annotations of single-gene genotypes

Genes whose perturbation gives this phenotype (15):
- Cdkn1c (cyclin dependent kinase inhibitor 1C): Cdkn1c<tm1Kat>/Cdkn1c<tm1Kat> PMID:12468647; Cdkn1c<tm1Kat>/Cdkn1c<+> PMID:12468647
- Esx1 (extraembryonic, spermatogenesis, homeobox 1): Esx1<tm1Bhr>/Esx1<tm1Bhr> PMID:9806555; Esx1<tm1Bhr>/Y PMID:9806555; Esx1<tm1Bhr>/Esx1<+> PMID:9806555
- Ghr (growth hormone receptor): Ghr<tm1Jjk>/Ghr<tm1Jjk> PMID:10342852
- Gpc3 (glypican 3): Gpc3<tm1Arge>/Gpc3<tm1Arge> PMID:11846487; Gpc3<tm1Arge>/Y PMID:11846487
- H19 (H19, imprinted maternally expressed transcript): H19<tm1Tilg>/H19<+> PMID:11846487
- Hdac8 (histone deacetylase 8): Hdac8<tm1.2Eno>/Y PMID:32800293
- Igf2 (insulin-like growth factor 2): Igf2<tm1Rob>/Igf2<+> PMID:9389646
- Igf2r (insulin-like growth factor 2 receptor): Igf2r<tm1Stw>/Igf2r<+> PMID:8001817; Igf2r<tm1.1(IGF2R)Arte>/Igf2r<+> PMID:23468951
- Minute (minute imprinted gene in the Igf2 region): Minute/Minute<+> PMID:11923202
- Mir127 (microRNA 127): Mir127<tm1.1Acfs>/Mir127<+> PMID:26138477
- Nipbl (NIPBL cohesin loading factor): Nipbl<Gt(RRS564)Byg>/Nipbl<+> PMID:32800293
- Nrk (Nik related kinase): Nrk<tm1Mkom>/Nrk<tm1Mkom> PMID:21715335; Nrk<tm1Mkom>/Y PMID:21715335; Nrk<tm1Mkom>/Nrk<+> PMID:21715335
- Phlda2 (pleckstrin homology like domain, family A, member 2): Phlda2<tm1Bty>/Phlda2<tm1Bty> PMID:12032310; Phlda2<tm2Bty>/Phlda2<tm2Bty> PMID:12032310
- Plac1 (placental specific protein 1): Plac1<tm1(KOMP)Vlcg>/Plac1<tm1(KOMP)Vlcg> PMID:22729990; Plac1<tm1(KOMP)Vlcg>/Plac1<+> PMID:22729990
- Rtl1 (retrotransposon Gaglike 1): Rtl1<tm1Fuis>/Rtl1<+> PMID:18176565

Phenotype: increased placenta weight
increase in the weight of the organ of metabolic interchange between fetus and mother
Identifier: MP:0004920
Parent terms: is a abnormal placenta weight; is a enlarged placenta
